Disease: Large cell carcinoma of lung
Species: Homo sapiens
Database: DisGeNET, all sources
UMLS: C0345958
Class: Neoplastic Process

Score 0.3 or more (32):
STK33, ABL1, ATR, BMX, BTK, CAMK4, EPHA3, EPHA5, FGFR1, MTOR, NEK1, NTRK3, DDR2, ROS1, TTN, TRRAP, CASK, LATS1, CDC42BPB, TRIB1, MAP3K2, LMTK2, RPS6KA6, ALPK3, WNK3,
BRSK1, TTBK1, MYO18B, DCLK3, TRPM6, NIM1K, ANKK1

Score below 0.1, mostly text-mined (35):
EGFR, MMP2, CALCA, SCARB1, CSF3, ERCC1, GJA1, GLB1, HMGA1, HRAS, IGF1, IL2, IL6, IL18, KRAS, MAPT, MMP13, NME1, NTRK1, PLAUR, POMC, POR, PTPRG, S100A12, SAT1,
STK11, VEGFA, VIM, CXCR4, PROM1, KL, CD276, UCN3, MIR625, TSL
